# Intraorbital Meningioma

Organism: Homo sapiens
Source: DisGeNET, curated associations
Class: Neoplastic Process

Associated genes (12):
- AKT1 (AKT serine/threonine kinase 1): score 0.30; CTD; 1 papers
- ALAD (aminolevulinate dehydratase): score 0.30; CTD; 1 papers
- CST3 (cystatin C): score 0.30; CTD; 1 papers
- CSTB (cystatin B): score 0.30; CTD; 1 papers
- CTSL (cathepsin L): score 0.30; CTD; 1 papers
- HES1 (hes family bHLH transcription factor 1): score 0.30; CTD; 1 papers
- NF2 (NF2, moesin-ezrin-radixin like (MERLIN) tumor suppressor): score 0.30; CTD; 1 papers
- PGR (progesterone receptor): score 0.30; CTD; 3 papers
- PTEN (phosphatase and tensin homolog): score 0.30; CTD; 1 papers
- SMO (smoothened, frizzled class receptor): score 0.30; CTD; 1 papers
- MLLT10 (MLLT10 histone lysine methyltransferase DOT1L cofactor): score 0.30; CTD; 1 papers
- BAP1 (BRCA1 associated deubiquitinase 1): score 0.30; CTD; 1 papers

UMLS: C1334261
